Organism: Homo sapiens
Source: DSigDB
Evidence: approved drug, PubChem bioassay activity

Targets (44):
- AR (androgen receptor): Potency 0.3758 uM; AR Potency (uM) 0.943918 uM; Ratio Potency (uM) 1.24545 uM
- BARD1 (BRCA1 associated RING domain 1)
- BCL2L1 (BCL2 like 1)
- BRCA1 (BRCA1 DNA repair associated)
- CACNA1H (calcium voltage-gated channel subunit alpha1 H)
- CFTR (CF transmembrane conductance regulator)
- CRHBP (corticotropin releasing hormone binding protein)
- CRHR2 (corticotropin releasing hormone receptor 2)
- CYP19A1 (cytochrome P450 family 19 subfamily A member 1): Potency 5.308 uM
- ESR1 (estrogen receptor 1): Ratio Potency (uM) 3.01065 uM; ER Potency (uM) 5.10819 uM; Potency 7.4978 uM; Potency 11.9856 uM
- HBB (hemoglobin subunit beta): Potency 12.5893 uM
- HCRTR1 (hypocretin receptor 1)
- HIF1A (hypoxia inducible factor 1 subunit alpha): Potency 0.2512 uM
- IDE (insulin degrading enzyme)
- IDH1 (isocitrate dehydrogenase (NADP(+)) 1): Potency 1.1582 uM
- IL1B (interleukin 1 beta)
- KCNQ1 (potassium voltage-gated channel subfamily Q member 1)
- KEAP1 (kelch like ECH associated protein 1): AC50_uM 3.7 uM
- KLK7 (kallikrein related peptidase 7)
- KMT2A (lysine methyltransferase 2A): Potency 44.6684 uM
- MCL1 (MCL1 apoptosis regulator, BCL2 family member)
- MDM2 (MDM2 proto-oncogene)
- MDM4 (MDM4 regulator of p53)
- MITF (melanocyte inducing transcription factor)
- NCOA3 (nuclear receptor coactivator 3)
- NFE2L2 (NFE2 like bZIP transcription factor 2): Potency 2.3109 uM; AC50_uM 3.7 uM
- NOD2 (nucleotide binding oligomerization domain containing 2)
- NR1H4 (nuclear receptor subfamily 1 group H member 4)
- NR5A1 (nuclear receptor subfamily 5 group A member 1)
- NR5A2 (nuclear receptor subfamily 5 group A member 2)
- PAX8 (paired box 8): AC50_uM 0.26 uM
- PLK1 (polo like kinase 1): Potency 5.9728 uM
- PRMT1 (protein arginine methyltransferase 1)
- PTGER2 (prostaglandin E receptor 2)
- RIPK2 (receptor interacting serine/threonine kinase 2)
- TDP1 (tyrosyl-DNA phosphodiesterase 1): Potency 0.1458 uM; Potency 0.1836 uM; Potency 0.2114 uM; Potency 0.2593 uM
- TLR9 (toll like receptor 9)
- TNNC1 (troponin C1, slow skeletal and cardiac type)
- TNNI3 (troponin I3, cardiac type)
- TNNT2 (troponin T2, cardiac type)
- TOP1MT (DNA topoisomerase I mitochondrial)
- TP53 (tumor protein p53): Potency 0.2371 uM; Ratio Potency (uM) 1.72756 uM
- TSG101 (tumor susceptibility 101): Potency 6.5064 uM
- USP1 (ubiquitin specific peptidase 1): Potency 25.1189 uM; Potency 79.4328 uM

Compound: TOPOTECAN HYDROCHLORIDE
